Disease: Cannabis use
Species: Homo sapiens
Database: DisGeNET, all sources
UMLS: C3160814
Class: Mental or Behavioral Dysfunction

Score 0.3 or more (6):
- COMT (catechol-O-methyltransferase)
- DRD4 (dopamine receptor D4)
- SLC6A4 (solute carrier family 6 member 4)
- CNR2 (cannabinoid receptor 2)
- GABRA2 (gamma-aminobutyric acid type A receptor subunit alpha2)
- ADGRL4 (adhesion G protein-coupled receptor L4)

Score 0.1 to 0.3 (16):
- CADM2 (cell adhesion molecule 2)
- NCAM1 (neural cell adhesion molecule 1)
- ATP2A1 (ATPase sarcoplasmic/endoplasmic reticulum Ca2+ transporting 1)
- CNR1 (cannabinoid receptor 1)
- PTPRF (protein tyrosine phosphatase receptor type F)
- SLC6A9 (solute carrier family 6 member 9)
- WAS (WASP actin nucleation promoting factor)
- ATP2C2 (ATPase secretory pathway Ca2+ transporting 2)
- SMG6 (SMG6 nonsense mediated mRNA decay factor)
- SEMA6D (semaphorin 6D)
- FOXP2 (forkhead box P2)
- SDK1 (sidekick cell adhesion molecule 1)
- ZNF704 (zinc finger protein 704)
- MIR9-2HG (MIR9-2 host gene)
- KDM4A-AS1 (KDM4A antisense RNA 1)
- CAST (calpastatin)

Score below 0.1, mostly text-mined (52):
- AKT1 (AKT serine/threonine kinase 1)
- BDNF (brain derived neurotrophic factor)
- FAAH (fatty acid amide hydrolase)
- BAG3 (BAG cochaperone 3)
- DRD2 (dopamine receptor D2)
- IL1B (interleukin 1 beta)
- IL6 (interleukin 6)
- BAS (Beta-adrenergic stimulation, response to)
- WASF1 (WASP family member 1)
- WASF2 (WASP family member 2)
- CHPT1 (choline phosphotransferase 1)
- DHDDS (dehydrodolichyl diphosphate synthase subunit)
- ADRA2A (adrenoceptor alpha 2A)
- TSPO (translocator protein)
- CHRNA2 (cholinergic receptor nicotinic alpha 2 subunit)
- CHRNA7 (cholinergic receptor nicotinic alpha 7 subunit)
- COL9A1 (collagen type IX alpha 1 chain)
- COL9A2 (collagen type IX alpha 2 chain)
- COL9A3 (collagen type IX alpha 3 chain)
- COMP (cartilage oligomeric matrix protein)
- CRP (C-reactive protein)
- CTRL (chymotrypsin like)
- DMD (dystrophin)
- GAD1 (glutamate decarboxylase 1)
- CXCL8 (C-X-C motif chemokine ligand 8)
- MAOA (monoamine oxidase A)
- MT-CO2 (mitochondrially encoded cytochrome c oxidase II)
- ABCB1 (ATP binding cassette subfamily B member 1)
- PTGS2 (prostaglandin-endoperoxide synthase 2)
- S100A8 (S100 calcium binding protein A8)
- TSPAN31 (tetraspanin 31)
- SCN8A (sodium voltage-gated channel alpha subunit 8)
- TGFB1 (transforming growth factor beta 1)
- TLR2 (toll like receptor 2)
- BEST1 (bestrophin 1)
- SMC2 (structural maintenance of chromosomes 2)
- COPE (coat protein complex I subunit epsilon)
- MGLL (monoglyceride lipase)
- ACAD8 (acyl-CoA dehydrogenase family member 8)
- TNRC6A (trinucleotide repeat containing adaptor 6A)
- STK26 (serine/threonine kinase 26)
- NANS (N-acetylneuraminate synthase)
- ANKHD1 (ankyrin repeat and KH domain containing 1)
- PLXNA3 (plexin A3)
- IFT122 (intraflagellar transport 122)
- USE1 (unconventional SNARE in the ER 1)
- UBE2Z (ubiquitin conjugating enzyme E2 Z)
- PANK2 (pantothenate kinase 2)
- ZNF804A (zinc finger protein 804A)
- ANKK1 (ankyrin repeat and kinase domain containing 1)
- ANKHD1-EIF4EBP3 (ANKHD1-EIF4EBP3 readthrough)
- PSS (Potocki-Shaffer syndrome)
